positive regulation of mitochondrial DNA replication
Schizosaccharomyces pombe, Gene Ontology annotations

Any process that increases the rate, frequency or extent of the process in which new strands of DNA are synthesized in the mitochondrion.

Identifier: GO:0090297
Parent terms: is a regulation of mitochondrial DNA replication; is a positive regulation of mitochondrial DNA metabolic process; is a positive regulation of DNA-templated DNA replication
Regulates: positively regulates mitochondrial DNA replication
Aspect: biological process
Evidence codes: IBA biological aspect of ancestor

Genes annotated directly (1):
- rim1 (single-strand DNA-binding protein Rim1): involved in, IBA
